HNF4A (hepatocyte nuclear factor 4 alpha)
Homo sapiens, ChEA3 tissue library, innate immunity

Content: genes co-expressed with the factor in samples of this tissue

Co-expressed genes (300):
PLA2G4D, LGI1, USHBP1, SEC14L3, ARHGAP42P5, ZNF99, AL138479.3, CCDC38, OPRD1, RP11-452D2.2, AMER3, ZNF599, DIPK2B, OFCC1, GLYATL1P2, KCNA7, GALNT15, PCDHGA8, DMRT1, SPATA31A7, OAZ3, RP11-648O15.1, CRIPTO, CCDC32, C12orf42,
ZDHHC23, ZYG11A, WNT7B, ELAPOR1, BBIP1, CCNB3P1, AC136289.1, RPL9P3, C8orf44, FOXL2NB, LDHAL6A, MTND5P19, GLRA3, CHRM5, PDE6A, ZNF626, ERN2, HEATR4, STRC, DNAJC22, CTCFL, RP11-551L14.4, SPATA31C1, OR7A17, RNPS1P1,
ATP1A4, PAEP, ACSBG1, ACSM3, GLRA1, FBXW12, RP11-822E23.6, GJB7, RP1, EYS, TMEM17, RP11-161H23.8, FDPSP8, CFAP221, CTD-2192J16.17, B3GALT5, ADH1C, HSPE1P27, SHISAL2A, CRX, RP1-274L7.4, SEC14L6, EML6, AC233755.2, SCNN1A,
PIGL, MTND5P9, COA1, XXBAC-B33L19.15, DSG1, AP4M1, MANSC1, RP11-674I16.2, LRRC74B, RP11-12A20.7, ADGRD2, PCNAP3, SLC35G5, NRAP, KIR3DX1, TTPAL, CTD-2350C19.5, LRRC2, RPS2P45, PABPC1P12, CEACAMP3, LRRC10, FAM27D1, PABPC1P6, RP11-1217F2.22,
RP11-201O14.1, BCO1, AC093166.2, PABPC1P13, PABPC1P8, OR4C9P, RP11-10F11.3, AL355480.1, OR1E1, PABPC1P9, CTC-352P4.1, TBC1D29P, UBTFL5, CFAP100, CTD-2611O12.6, CTD-3018O17.5, IGHV3-20, AC002310.10, RP11-156G14.6, PSMD10P1, CRYBA1, ELF3, RP11-241F15.1, RP11-395P16.1, RP13-1056D16.2,
RP11-93I21.2, RP11-737O24.3, PLPP2, FAM218A, POLN, C12orf60, MOGAT3, CABP4, RP11-44D5.1, SUCLG2P4, CFAP92, PLIN1, LRRC37A11P, SLC27A5, CYP2B6, BORCS8, ZSCAN12, RP11-314N13.10, SLC34A2, CLEC3A, ZNF566, ENPP6, ACSM1, UBTFL9, DRC8,
CNGA1, CTRC, RP11-159F24.2, UBTFL1, LLNLR-285B5.1, RNF222, CEP104, STMND1, MARK2P4, RP11-646I6.3, C2orf81, EEF1DP1, RGN, IGKV3-11, RPL23AP75, GYG2P1, PSMC1P5, IGHJ4, RP11-15B24.5, C7, ZBTB24, DGKB, DENND2C, CFL1P5, ARL9,
KB-1027C11.4, NOL9, GALR1, SCRG1, LYRM7, KATNAL2, ABRAXAS1, ZMYM1, TLL2, IGHEP2, AC016712.1, ROCK1P1, RBM11, SCTR, NRIP2, DDX50P1, IZUMO2, ADAMTS6, ICA1L, RASSF6, ZNF585B, RP11-61D1.3, CATSPERG, KHDC1, DUX4L45,
KLB, ABO, RP13-130D24.1, RSPH10B, CTD-2616J11.11, RP11-451G4.2, RPSAP36, WFDC1, PATE2, PGBD1, CASP14, RPS6P20, CYP1A2, EFCAB6, PABPC1L2A, RIPPLY3, SETP10, PACRGL, ZNF726, C8orf34, ELK4, ZNF493, FRMD1, HMGB1P39, CCL16,
RP11-515E23.1, TENT5C, ZNF674, CFAP97D1, RP11-307A17.2, ZNF33B, SEPTIN14, NOS1, PLEKHS1, LYPD5, TBC1D26, SLC7A13, RSPH10B2, HSD17B2, MEIOC, RP11-1348G14.1, DDX6P2, DNAH14, SYT12, FUT2BP, CIMIP5, TRIM61, EFCAB11, POTEC, POU2AF1,
ZIK1P1, METTL8, LIPE, SPIRE2, DCDC1, TOGARAM2, NUDT6, CTD-2207O23.12, AGGF1P8, CYP27C1, GALNTL5, PAX5, GLIPR1L2, KCNV1, RP11-58E21.1, COL28A1, GS1-124K5.2, ATP5MGL, SACK1F, RPS6KA5, AMD1P4, TMEM184A, ACKR2, RPL39P36, GDA,
CD160, AL132640.1, RPS3AP44, ZNF440, GCNT3, ALG14, IGKV3D-11, GDPGP1, DUX4L31, ZNF383, PCDHB11, RP11-111M22.2, FOXI3, MIXL1, MDH1B, GLYATL1, SPINK9, RP11-9J18.1, ETFBKMT, TPH1, RP5-994D16.11, PTPN3, ZNF136, GPR83, RP11-333E13.4
